# ZNF789

Organism: Homo sapiens
Source: miEAA, NPInter mature

microRNAs (20):
- hsa-miR-218-1-3p
- hsa-miR-296-3p
- hsa-miR-454-3p
- hsa-miR-449b-3p
- hsa-miR-223-3p
- hsa-miR-130b-3p
- hsa-miR-146b-5p
- hsa-miR-152-3p
- hsa-miR-142-3p
- hsa-miR-301a-3p
- hsa-miR-449a
- hsa-miR-19b-1-5p
- hsa-miR-423-5p
- hsa-miR-186-3p
- hsa-miR-34a-3p
- hsa-miR-3666
- hsa-miR-130a-3p
- hsa-miR-301b-3p
- hsa-miR-34c-5p
- hsa-miR-4295
